# resistance to cell wall-degrading enzymes

Organism: Schizosaccharomyces pombe
Source: PomBase single-locus phenotype annotations

An increased chemical resistance phenotype observed in the vegetative growth phase of the life cycle in which cells grow in the presence of a higher concentration of one or more enzymes that degrades cell wall polysaccharides than normal.

Genes whose perturbation gives this phenotype (3):
- bot1 (mitochondrial ribosomal protein subunit S45): bot1+ (wild_type, Knockdown, cell growth assay) PMID:18245278
- ksg1 (serine/threonine protein kinase Ksg1): ksg1-208 (amino_acid_mutation, Not assayed or wild type, cell growth assay) PMID:14625898
- rga2 (putative Rho-type GTPase-activating protein Rga2): rga2delta (deletion, cell growth assay) PMID:18793338

Further genes annotated to more specific terms (3):
cdc16, scw1, kin1

Identifier: FYPO:0001882
Synonyms: resistance to cell wall-degrading enzymes during vegetative growth; resistant to cell wall-degrading enzymes
Parent terms: is a increased resistance to chemical during vegetative growth
Child terms with annotated genes: resistance to alpha-glucanase (3)
